Organism: Mus musculus
Source: Alliance of Genome Resources disease annotations
Evidence codes: IEA electronic annotation; TAS traceable author statement

Associated genes (1):
- Trpc6 (transient receptor potential cation channel, subfamily C, member 6): implicated, TAS (Tg(NPHS2-Trpc6*E896K)F75aWalz) PMID:20877463; TAS (Tg(NPHS2-Trpc6*P111Q)F615Walz) PMID:20877463; TAS (Tg(NPHS2-Trpc6)F419Walz) PMID:20877463 | implicated via orthology, IEA based on TRPC6 (Hsa)

Disease: focal segmental glomerulosclerosis 2
A focal segmental glomerulosclerosis that has material basis in a mutation of the TRPC6 gene on chromosome 11q22.1.
Identifier: DOID:0111129
Synonyms: FSGS2; TRPC6-RELATED CONDITION; TRPC6-RELATED DISORDERS
Parent terms: is a autosomal dominant disease; is a focal segmental glomerulosclerosis
